microRNA set: mmu00280 Valine leucine and isoleucine degradation
Species: Mus musculus
Database: miEAA, miRWalk Pathways mature

microRNAs (16):
- mmu-miR-124-3p
- mmu-miR-758-3p
- mmu-miR-17-5p
- mmu-miR-149-5p
- mmu-miR-324-3p
- mmu-miR-9-5p
- mmu-miR-362-5p
- mmu-miR-301b-3p
- mmu-miR-30e-5p
- mmu-miR-340-5p
- mmu-miR-425-5p
- mmu-miR-7b-5p
- mmu-miR-181a-5p
- mmu-miR-19b-3p
- mmu-miR-136-5p
- mmu-miR-34b-5p
